Organism: Saccharomyces cerevisiae S288C
Source: Gene Ontology annotations
Aspect: molecular function
Evidence codes: IDA direct assay; IMP mutant phenotype

Genes annotated directly (1):
- PCD1 (8-oxo-dGTP diphosphatase): enables, IDA PMID:15475388; IMP PMID:15475388

GO term: 8-oxo-7,8-dihydroguanosine triphosphate pyrophosphatase activity
Catalysis of the reaction: 8-oxo-7,8-dihydroguanosine triphosphate (8-oxo-GTP) + H2O = 8-oxo-7,8-dihydroguanosine diphosphate (8-oxo-GDP) + phosphate. 8-oxo-7,8-dihydroguanosine triphosphate (8-oxo-GTP) is the oxidised form of the free guanine nucleotide and can act as a potent mutagenic substrate for transcription.
Identifier: GO:0008413
Synonyms: 7,8-dihydro-8-oxoguanine-triphosphatase activity; 8-oxo-7,8-dihydroguanine triphosphatase activity; 8-oxo-7,8-dihydroguanosine triphosphatase activity; 8-oxo-GTPase activity
Parent terms: is a nucleoside triphosphate diphosphatase activity
